Organism: Arabidopsis thaliana
Source: Gene Ontology annotations
Aspect: cellular component
Evidence codes: IBA biological aspect of ancestor; IDA direct assay; IEA electronic annotation; TAS traceable author statement

Genes annotated directly (86):
- AT1G03050 (ENTH/ANTH/VHS superfamily protein): located in, IDA PMID:30272028
- AT1G03920 (Protein kinase family protein): located in, IDA PMID:33215783
- AT1G04880 (HMG (high mobility group) box protein with ARID/BRIGHT DNA-binding domain-containing protein): located in, IDA PMID:24923357
- AT1G29430 (SAUR-like auxin-responsive protein family): located in, IDA PMID:30093526
- AT1G50120 (immunoglobulin): colocalizes with, IDA PMID:30413616
- AT1G65240 (Eukaryotic aspartyl protease family protein): located in, IDA PMID:27872247
- AT1G67540 (uncharacterized protein): is active in, IBA | located in, IDA PMID:35348222
- AT2G01210 (Leucine-rich repeat protein kinase family protein): located in, IDA PMID:27014878
- AT2G01330 (nucleotide binding protein): located in, IDA PMID:31240522
- AT2G17010 (Mechanosensitive ion channel family protein): located in, IDA PMID:26494758
- AT2G32785 (uncharacterized protein): is active in, IBA | located in, IDA PMID:35050671
- AT2G32788 (uncharacterized protein): is active in, IBA | located in, IDA PMID:35050671
- AT3G06830 (Plant invertase/pectin methylesterase inhibitor superfamily): located in, IDA PMID:16622707
- AT3G07070 (Protein kinase superfamily protein): is active in, IDA PMID:38689493
- AT3G14360 (alpha/beta-Hydrolases superfamily protein): located in, IDA PMID:29178188
- AT3G24790 (Protein kinase superfamily protein): is active in, IDA PMID:38689493
- AT4G02650 (ENTH/ANTH/VHS superfamily protein): located in, IDA PMID:30272028
- AT4G08850 (Leucine-rich repeat receptor-like protein kinase family protein): located in, IDA PMID:26863186
- AT4G13190 (Protein kinase superfamily protein): is active in, IDA PMID:38689493 | located in, IEA
- AT4G28650 (Leucine-rich repeat transmembrane protein kinase family protein): located in, IDA PMID:26863186
- AT4G34660 (SH3 domain-containing protein): located in, IDA PMID:35786359
- AT4G36180 (Leucine-rich receptor-like protein kinase family protein): located in, IDA PMID:32278327
- AT5G07410 (Pectin lyase-like superfamily protein): located in, IDA PMID:16622707
- AT5G14850 (Alg9-like mannosyltransferase family): located in, IDA PMID:24963069
- AT5G26250 (Major facilitator superfamily protein): located in, IDA PMID:29311272
- AT5G36260 (Eukaryotic aspartyl protease family protein): located in, IDA PMID:27872247
- AT5G36720 (Plant thionin family protein): located in, IDA PMID:23791732
- AT5G36805 (Plant thionin family protein): located in, IDA PMID:23791732
- AT5G45840 (Leucine-rich repeat protein kinase family protein): is active in, IBA | located in, IDA PMID:26863186; IEA
- AT5G46220 (transmembrane protein (DUF616)): located in, IDA PMID:25591940
- AT5G58160 (actin binding protein): is active in, IBA | located in, IDA PMID:33679824
- CBL1 (calcineurin B-like protein 1): located in, IDA PMID:23741064
- CDEF1 (GDSL-like Lipase/Acylhydrolase superfamily protein): located in, IDA PMID:19996150
- CEG (F-box and associated interaction domains-containing protein): located in, IDA PMID:16525894
- CNGC7 (cyclic nucleotide gated channel 7): located in, IDA PMID:23424627
- COBL10 (COBRA-like protein 10 precursor): is active in, IBA | located in, IDA PMID:27872247
- COBL11 (COBRA-like protein 11 precursor): is active in, IBA | located in, IDA PMID:38007687
- CWINV2 (cell wall invertase 2): is active in, IDA PMID:37469768; IBA
- cwINV4 (cell wall invertase 4): is active in, IDA PMID:37469768; IBA
- EXO70C1 (exocyst subunit exo70 family protein C1): located in, IDA PMID:20943851; IDA PMID:28356503
- EXO70C2 (exocyst subunit exo70 family protein C2): located in, IDA PMID:28356503
- EXO70G2 (exocyst subunit exo70 family protein G2): located in, IDA PMID:20943851
- EXO70H3 (exocyst subunit exo70 family protein H3): located in, IDA PMID:20943851
- EXO70H5 (exocyst subunit exo70 family protein H5): located in, IDA PMID:20943851
- EXO70H6 (exocyst subunit exo70 family protein H6): located in, IDA PMID:20943851
- FBP7 (F-box protein 7): located in, IDA PMID:17240087
- GATL4 (galacturonosyltransferase-like 4): located in, IDA PMID:21300919
- GAUT13 (galacturonosyltransferase 13): located in, IDA PMID:23709340
- GAUT14 (galacturonosyltransferase 14): located in, IDA PMID:23709340
- GNL2 (GNOM-like 2): located in, IDA PMID:19686373
- INT2 (inositol transporter 2): located in, TAS PMID:20230529
- IOS1 (Leucine-rich repeat protein kinase family protein): located in, IDA PMID:25274985
- IPK2a (inositol polyphosphate kinase 2 alpha): located in, IDA PMID:25846941; IEA
- IPK2BETA (inositol polyphosphate kinase 2 beta): located in, IDA PMID:25846941; IEA
- LLG1 (LORELEI-LIKE-GPI-ANCHORED PROTEIN 1): is active in, IBA | located in, IDA PMID:20163554
- LLG2 (LORELEI-LIKE-GPI ANCHORED PROTEIN 2): is active in, IBA | located in, IDA PMID:20163554
- LLG3 (LORELEI-LIKE-GPI ANCHORED PROTEIN 3): is active in, IBA | located in, IDA PMID:20163554
- MAP18 (microtubule-associated protein 18): located in, IDA PMID:20061304
- MRH1 (Leucine-rich repeat protein kinase family protein): is active in, IBA | located in, IDA PMID:26863186; IEA
- MYB101 (myb domain protein 101): located in, IDA PMID:23791732; IEA
- MYB120 (myb domain protein 120): located in, IDA PMID:23791732
- MYB97 (myb domain protein 97): located in, IDA PMID:23791732; IEA
- PERK12 (Protein kinase superfamily protein): located in, IDA PMID:34427925
- PERK5 (Protein kinase superfamily protein): located in, IDA PMID:34427925
- PHE1 (MADS-box transcription factor family protein): located in, IDA PMID:15619622
- PIP5K4 (phosphatidyl inositol monophosphate 5 kinase 4): located in, IDA PMID:19060112; IEA
- PIP5K5 (phosphatidylinositol- 4-phosphate 5-kinase 5): located in, IDA PMID:19060112; IEA
- PIP5K6 (Phosphatidylinositol-4-phosphate 5-kinase family protein): located in, IDA PMID:21189293; IEA
- PMT1 (polyol/monosaccharide transporter 1): located in, IDA PMID:19969532
- PPME1 (Pectin lyase-like superfamily protein): located in, IDA PMID:16564517; IDA PMID:16622707
- PRK2A (Leucine-rich repeat protein kinase family protein): located in, IDA PMID:18000057; IEA
- RABA4B (RAB GTPase homolog A4B): located in, IDA PMID:40851304
- RALFL19 (ralf-like 19): located in, IDA PMID:29242234
- REN1 (Rho GTPase activation protein (RhoGAP) with PH domain-containing protein): located in, IDA PMID:19108776
- RH36 (RNA helicase 36): located in, IDA PMID:20378763
- ROPGEF12 (RHO guanyl-nucleotide exchange factor 12): located in, IDA PMID:18000057
- STP11 (sugar transporter 11): located in, IDA PMID:30120167
- STP7 (sugar transporter protein 7): located in, IDA PMID:29311272
- SUT2 (sucrose transporter 2): located in, IDA PMID:14739351
- TCTP (translationally controlled tumor protein): located in, IDA PMID:19060111
- TIP5;1 (tonoplast intrinsic protein 5;1): located in, IDA PMID:21143683
- UGP1 (UDP-GLUCOSE PYROPHOSPHORYLASE 1): located in, IDA PMID:20435647
- USP (UDP-sugar pyrophosphorylase): located in, IDA PMID:17341835
- VGD1 (Plant invertase/pectin methylesterase inhibitor superfamily): is active in, IBA | located in, IDA PMID:15659637; IEA
- VGDH1 (Plant invertase/pectin methylesterase inhibitor superfamily): is active in, IBA | located in, IDA PMID:15659637; IEA
- VGDH2 (VANGUARD-like protein): is active in, IBA | located in, IDA PMID:15659637; IEA

Genes annotated directly: located in, IEA (8):
ASG5, AT1G07870, AT1G76370, AT2G28590, AT3G02810, AT5G16500, PRK3, PRK6

Genes annotated directly: is active in, IBA (4):
- LRE (lorelei)
- RALFL15 (RALF-like 15)
- RALFL8 (ralf-like 8)
- RALFL9 (ralf-like 9)

Further genes annotated to more specific terms (26):
- SEC3A (exocyst complex component sec3A)
- ARO1 (armadillo repeat only 1)
- SYP131 (syntaxin of plants 131)
- ICR1 (interactor of constitutive active rops 1)
- AT2G15880 (Leucine-rich repeat (LRR) family protein)
- AT5G64180 (tropomyosin)
- RABA4D (RAB GTPase homolog A4D)
- AT5G49680 (SABRE-like protein)
- ANX1 (Malectin/receptor-like protein kinase family protein)
- AT1G49490 (Leucine-rich repeat (LRR) family protein)
- AT4G33970 (Leucine-rich repeat (LRR) family protein)
- ANX2 (Malectin/receptor-like protein kinase family protein)
- RIP4 (ROP interactive partner 2)
- ALA3 (aminophospholipid ATPase 3)
- ABCG28 (ABC transporter family protein)
- PMEI1 (pectin methylesterase inhibitor 1)
- EXO70A2 (exocyst subunit exo70 family protein A2)
- EXO70A1 (exocyst subunit exo70 family protein A1)
- AGP23 (arabinogalactan protein 23)
- SGP2 (Ras-related small GTP-binding family protein)
- AT3G19020 (Leucine-rich repeat (LRR) family protein)
- AT5G36925 (uncharacterized protein)
- PMEI2 (pectin methylesterase inhibitor 2)
- VAMP726 (vesicle-associated membrane protein 726)
- RHD4 (Phosphoinositide phosphatase family protein)
- AT5G60930 (P-loop containing nucleoside triphosphate hydrolases superfamily protein)

GO term: pollen tube
A tubular cell projection that is part of a pollen tube cell and extends from a pollen grain.
Identifier: GO:0090406
Parent terms: is a plasma membrane bounded cell projection
Child terms with annotated genes: pollen tube tip (33)
